Organism: Homo sapiens
Source: Gene Ontology annotations
Aspect: biological process
Evidence codes: IBA biological aspect of ancestor; IEA electronic annotation; IMP mutant phenotype; NAS non-traceable author statement

Genes annotated directly (4):
- BNIP3 (BCL2 interacting protein 3): involved in, IEA
- CAMKK2 (calcium/calmodulin dependent protein kinase kinase 2): involved in, IMP (part of cellular response to reactive oxygen species) PMID:26103054
- FBXO7 (F-box protein 7): involved in, IBA
- PARK7 (Parkinsonism associated deglycase): involved in, NAS PMID:24531622

Further genes annotated to more specific terms (22):
DELE1 MUL1 STUB1 TOMM7 VDAC1 HUWE1 SLC25A5 IRGM CDC37 HK2 NOD2 HDAC6 VPS13D PINK1 CERS1 SLC25A4 UBE2A ATP5IF1 EIF2AK1 HTT PRKN AMBRA1

GO term: positive regulation of autophagy of mitochondrion
Any process that activates or increases the frequency, rate or extent of mitochondrion degradation by autophagy.
Identifier: GO:1903599
Synonyms: up regulation of mitophagy; up-regulation of mitophagy; upregulation of mitophagy
Parent terms: is a positive regulation of autophagy; is a regulation of autophagy of mitochondrion
Regulates: positively regulates autophagy of mitochondrion
Child terms with annotated genes: positive regulation of mitophagy (23)
